Organism: Homo sapiens
Source: Harmonizome dataset GWAS Catalog SNP-Phenotype Associations
Set type: phenotype
Association: gene-phenotype associations by manual GWAS curation
Measurement: genetic association by data aggregation from genome-wide association and other genetic association studies

Genes (8):
SUPV3L1, MTHFD2L, SLC15A1, COL28A1, RAB6B, XKR4, DCHS2, MECOM

Gene list: Immune reponse to smallpox (secreted IL-1beta)
Link: https://www.ebi.ac.uk/gwas/search?query=Immune reponse to smallpox (secreted IL-1beta)
